Organism: Xenopus tropicalis
Source: Gene Ontology annotations
Aspect: molecular function
Evidence codes: IBA biological aspect of ancestor; IDA direct assay; IEA electronic annotation

Genes annotated directly (1):
- otop3 (otopetrin 3): enables, IDA PMID:30973323; IEA; IBA

Genes annotated directly: enables, IEA; IBA (7):
- LOC100496487
- otop1.2 (otopetrin-1 gene 2)
- LOC101731639
- otop2 (otopetrin 2)
- otop1 (otopetrin 1)
- LOC101731580
- LOC100496331

Further genes annotated to more specific terms (13):
- atp5f1a (ATP synthase F1 subunit alpha)
- atp5f1b (ATP synthase F1 subunit beta)
- atp5f1c (ATP synthase F1 subunit gamma)
- atp5f1d (ATP synthase F1 subunit delta)
- atp5f1e (ATP synthase F1 subunit epsilon)
- atp5me (ATP synthase membrane subunit e)
- atp5mf (ATP synthase membrane subunit f)
- atp5pb (ATP synthase peripheral stalk-membrane subunit b)
- atp5pd (ATP synthase peripheral stalk subunit d)
- atp5po (ATP synthase peripheral stalk subunit OSCP)
- ATP6 (ATP synthase F0 subunit 6)
- hvcn1
- mtnap1 (mitochondrial nuclei associated protein 1)

GO term: proton channel activity
Enables the facilitated diffusion of a hydrogen ion (by an energy-independent process) involving passage through a transmembrane aqueous pore or channel without evidence for a carrier-mediated mechanism.
Identifier: GO:0015252
Synonyms: hydrogen ion channel activity
Parent terms: is a monoatomic cation channel activity; is a proton transmembrane transporter activity
Child terms with annotated genes: voltage-gated proton channel activity (1); proton-transporting ATP synthase activity, rotational mechanism (12)
